# HP_FEMUR_FRACTURE

Organism: Homo sapiens
Source: MSigDB 2026.2.Hs, Human Phenotype Ontology

Femur fracture. A break or crush injury of the thigh bone (femur). []

Members (6):
- TNFRSF11A (TNF receptor superfamily member 11a)
- XYLT2 (xylosyltransferase 2)
- RBSN (rabenosyn, RAB effector)
- LEMD2 (LEM domain nuclear envelope protein 2)
- TCIRG1 (T cell immune regulator 1, ATPase H+ transporting V0 subunit a3)
- BICD2 (BICD cargo adaptor 2)

Exact source: HP:0031846
